# pseudocleavage absent early emb WBPhenotype:0001168

Organism: Caenorhabditis elegans
Source: WormEnrichr library Phenotypes WormBase 2018
Set type: genes associated with a phenotype

Genes (15):
- cye-1 (G1/S-specific cyclin-E)
- dao-5 (Nucleolar protein dao-5)
- emb-30 (Abnormal embryogenesis protein 30)
- unc-45 (UNC-45/Cro1/She4 central domain-containing protein)
- emb-27 (Cell division cycle protein 16 homolog)
- emb-1 (Anaphase-promoting complex subunit emb-1)
- spd-2 (Spindle-defective protein 2)
- zyg-11 (Early embryogenesis protein zyg-11)
- rsa-1 (Serine/threonine-protein phosphatase 2A regulatory subunit rsa-1)
- ZK1127.5 (putative RNA 3'-terminal phosphate cyclase-like protein)
- cyk-4 (Rac GTPase-activating protein 1)
- ruvb-1 (RuvB-like 1)
- cyp-31A2 (CYtochrome P450 family)
- gna-2 (glucosamine-phosphate N-acetyltransferase)
- hel-1 (Spliceosome RNA helicase DDX39B homolog)
